Organism: Canis lupus familiaris
Source: Gene Ontology annotations
Aspect: biological process
Evidence codes: IEA electronic annotation

Genes annotated directly (2):
- IRF1 (interferon regulatory factor 1): involved in, IEA
- MAPK8IP1 (mitogen-activated protein kinase 8 interacting protein 1): involved in, IEA

Further genes annotated to more specific terms (2):
- VSIR (V-set immunoregulatory receptor)
- PTPN22 (protein tyrosine phosphatase non-receptor type 22)

GO term: regulation of CD8-positive, alpha-beta T cell proliferation
Any process that modulates the frequency, rate or extent of CD8-positive, alpha-beta T cell proliferation.
Identifier: GO:2000564
Parent terms: is a regulation of alpha-beta T cell proliferation; is a regulation of CD8-positive, alpha-beta T cell activation
Regulates: regulates CD8-positive, alpha-beta T cell proliferation
Child terms with annotated genes: negative regulation of CD8-positive, alpha-beta T cell proliferation (1); positive regulation of CD8-positive, alpha-beta T cell proliferation (1)
